# Pancreatitis due to pancreatic duct obstruction

Organism: Homo sapiens
Source: DisGeNET, all sources
Class: Disease or Syndrome

Score below 0.1, mostly text-mined (10):
- CFTR (CF transmembrane conductance regulator)
- LAIR1 (leukocyte associated immunoglobulin like receptor 1)
- SKI (SKI proto-oncogene)
- AIP (AHR interacting HSP90 co-chaperone)
- IGHV3OR16-7 (immunoglobulin heavy variable 3/OR16-7 (pseudogene))
- IGHV3-69-1 (immunoglobulin heavy variable 3-69-1 (pseudogene))
- LOC390714
- LOC102723407 (immunoglobulin heavy variable 4-38-2-like)
- LOC102724971 (putative V-set and immunoglobulin domain-containing-like protein IGHV4OR15-8)
- LOC105379528

UMLS: C4302455
